# syntaxin-1 binding

Organism: Drosophila melanogaster
Source: Gene Ontology annotations
Aspect: molecular function
Evidence codes: IBA biological aspect of ancestor; ISS sequence or structural similarity

Binding to a syntaxin-1 SNAP receptor.

Genes annotated directly (1):
- unc-13 (unc-13): enables, ISS; IBA

Identifier: GO:0017075
Parent terms: is a syntaxin binding
